multivesicular body assembly
Danio rerio, Gene Ontology annotations

The aggregation, arrangement and bonding together of a set of components to form a multivesicular body, a type of late endosome in which regions of the limiting endosomal membrane invaginate to form internal vesicles; membrane proteins that enter the internal vesicles are sequestered from the cytoplasm.

Identifier: GO:0036258
Synonyms: multivesicular body biogenesis; MVB biogenesis; MVB formation
Parent terms: is a multivesicular body organization; is a organelle assembly
Aspect: biological process
Evidence codes: IEA electronic annotation

Genes annotated directly (1):
- vps37ba (VPS37B subunit of ESCRT-I a): involved in, IEA
